# long QT syndrome 8

Organism: Rattus norvegicus
Source: Alliance of Genome Resources disease annotations
Evidence codes: IEA electronic annotation

A long QT syndrome characterized by a prolonged QT interval and polymorphic ventricular tachycardia (torsades de pointes) that has material basis in heterozygous mutation in the CACNA1C gene on chromosome 12p13.33.

Associated genes (1):
- Cacna1c (calcium voltage-gated channel subunit alpha1 C): implicated via orthology, IEA based on CACNA1C (Hsa)

Identifier: DOID:0110649
Synonyms: LQT8
Parent terms: is a autosomal dominant disease; is a long QT syndrome
